# BL3250 (DDX31)

Organism: Homo sapiens
Source: Harmonizome dataset NURSA Protein Complexes
Set type: protein complex
Association: protein-protein complex associations by identification of protein in complex recovered using IP-MS
Measurement: protein complex by immuno-precipitation followed by mass spectrometry

Genes (45):
MAP6, SRSF10, CREBZF, FLNA, RPLP0, NUCLEOLIN, TUBB6, ACTG1, RFC5, IQSEC2, HSPA5, EEF1A2, PCMTD1, HSPA6, TUBB4B, FLACC1, TUBB2A, DDX21, RPS3A, LMNA, ACAP2, CACNA2D4, RFC2, HSPA8, NAT10,
MKI67, RPS3, HNRNPU, TUBA3E, HSPA2, PFKFB3, RAI14, TOP2A, DCD, RPL10A, TARDBP, NUMA1, PRPF19, RPS8, TOP2B, HSP90AB1, RPL13, HSP90AA1, LIMS2, HSPA1B
